# ferric-chelate reductase (NADPH) activity

Organism: Gallus gallus
Source: Gene Ontology annotations
Aspect: molecular function
Evidence codes: IBA biological aspect of ancestor; IEA electronic annotation

Catalysis of the reaction: 2 a Fe(II)-siderophore + NADP+ + H+ = 2 a Fe(III)-siderophore + NADPH.

Genes annotated directly (3):
- STEAP2 (STEAP2 metalloreductase): enables, IBA; IEA
- STEAP3 (STEAP3 metalloreductase): enables, IBA; IEA
- STEAP4 (STEAP4 metalloreductase): enables, IBA; IEA

Identifier: GO:0052851
Synonyms: ferric reductase, NADPH-dependent activity
Parent terms: is a ferric-chelate reductase activity
